# iron deficiency anemia

Organism: Homo sapiens
Source: Harmonizome dataset DISEASES Text-mining Gene-Disease Association Evidence Scores
Set type: disease
Association: gene-disease associations from automated text-mining of biomedical literature
Measurement: association by text-mining

Genes (92):
FTH1, FTL, TF, TFRC, TMPRSS6, HAMP, HJV, CYGB, SLC11A2, BMP6, HFE, TFR2, CYBRD1, CRP, ATP4A, ATP12A, LTF, EPO, HEPH, HBA1, HBA2, SLC40A1, PIGA, UBE2D1, SAXO6,
SACK1D, NCKAP5, STEAP3, COPZ1, CBLIF, PLPPR4, GPX5, GPX4, CD79A, GPX1, HBD, INSL4, CP, LIN7A, GAST, HBE1, ALB, DDX42, HP, HPR, SOD2, GADD45GIP1, CAT, MB, IL6,
ARHGEF3, EPGN, FECH, CACNA2D3, BMP1, GHRL, CCBE1, FGF23, HBB, GSPT1, THPO, TCERG1, ID4, HPX, G6PD, GKN1, USF2, FES, RNF19B, ELOVL2, CT45A1, CSN1S1, F3, MPST, ALAD,
STEAP1, C1R, RET, B4GALT1, HMOX1, SLC43A2, PDZD2, DFFA, CD55, DNAI1, HLA-C, F2, GSR, MBD1, MNX1, KRT84, CD4
